Relations of Homo sapiens GGCX in curated interaction databases, through Pathway Commons

GGCX interacts with ADORA2B (BioGRID) [PMID 33961781]; AP1S2 (IntAct/BioGRID) [PMID 26496610]; APLNR (BioGRID) [PMID 33961781]; AQP3 (BioGRID) [PMID 33961781]; ATP2A1 (BioGRID) [PMID 34079125]; B4GAT1 (BioGRID) [PMID 33961781]; BGLAP (HPRD) [PMID 10393081]; C4BPB (BioGRID) [PMID 33961781]; CANX (BioGRID) [PMID 35271311]; CD70 (BioGRID) [PMID 33961781]; CLEC16A (BioGRID) [PMID 36538041]; CLEC2D (BioGRID) [PMID 33961781]; CMTM5 (BioGRID) [PMID 33961781]; CUL3 (BioGRID) [PMID 35563538]; CXCR4 (BioGRID) [PMID 33961781]; DCP2 (BioGRID) [PMID 24778252]; DERL1 (BioGRID) [PMID 34079125]; ENTPD7 (BioGRID) [PMID 33961781]; ESR1 (IntAct/BioGRID) [PMID 31527615]; ESR2 (BioGRID) [PMID 29509190]; F10 (HPRD) [PMID 9538022]; F2 (HPRD) [PMID 3944102]; F7 (HPRD) [PMID 8647260]; F9 (HPRD) [PMID 11133752]; FBXO2 (BioGRID) [PMID 33961781].
GGCX interacts with FBXO6 (BioGRID) [PMID 22268729, 33961781]; FFAR1 (BioGRID) [PMID 33961781]; FGD1 (IntAct/BioGRID) [PMID 26496610]; GP9 (BioGRID) [PMID 33961781]; GPBAR1 (BioGRID) [PMID 33961781]; GPR182 (BioGRID) [PMID 33961781]; GPR45 (BioGRID) [PMID 33961781]; HCST (BioGRID) [PMID 33961781]; HDLBP (BioGRID) [PMID 36244648]; HLA-B (BioGRID) [PMID 33961781]; HNF4A (BIND) [PMID 14988562]; HNRNPDL (IntAct/BioGRID) [PMID 30021884]; HSCB (IntAct/BioGRID) [PMID 28380382]; INS (BioGRID) [PMID 32457219]; LRRC25 (BioGRID) [PMID 33961781]; NPDC1 (BioGRID) [PMID 33961781]; OTULINL (BioGRID) [PMID 31056421]; PAEP (BioGRID) [PMID 33961781]; PHB1 (BioGRID) [PMID 27025967]; PLEKHA4 (BioGRID) [PMID 31091453]; POMK (IntAct/BioGRID) [PMID 32707033]; PROC (HPRD) [PMID 1498334]; PRRG1 (BioGRID) [PMID 33961781]; PRRG4 (BioGRID) [PMID 33961781]; RAB7A (BioGRID) [PMID 34432599].
GGCX interacts with RAF1 (BioGRID) [PMID 36244648]; RAMP3 (BioGRID) [PMID 33961781]; RNF4 (BioGRID) [PMID 29180619]; SAFB (IntAct/BioGRID) [PMID 30021884]; SEC62 (BioGRID) [PMID 34079125]; SGCA (BioGRID) [PMID 33961781]; SLC16A11 (IntAct) [PMID 28666119]; SLC22A9 (BioGRID) [PMID 33961781]; SRPK2 (BioGRID) [PMID 26167880]; TENT5A (IntAct/BioGRID) [PMID 26496610]; TERF2IP (IntAct/BioGRID) [PMID 26496610]; TGOLN2 (BioGRID) [PMID 35696571]; TMCO3 (IntAct/BioGRID) [PMID 28514442, 33961781]; TMEM72 (BioGRID) [PMID 33961781]; TMEM9 (BioGRID) [PMID 33961781]; TRIM25 (BioGRID) [PMID 29117863]; TRIM33 (BioGRID) [PMID 31753913]; TRIM67 (BioGRID) [PMID 36215168]; UPK2 (BioGRID) [PMID 33961781]; WWOX (BioGRID) [PMID 30619736]; ZRANB1 (BioGRID) [PMID 35944360].